neuron fate commitment
Xenopus tropicalis, Gene Ontology annotations

The process in which the developmental fate of a cell becomes restricted such that it will develop into a neuron.

Identifier: GO:0048663
Synonyms: neuron lineage restriction; neuronal lineage restriction
Parent terms: is a cell fate commitment; part of neuron differentiation
Child terms with annotated genes: forebrain neuron fate commitment (1); photoreceptor cell fate commitment (1); neuron fate specification (7)
Aspect: biological process
Evidence codes: IBA biological aspect of ancestor; ISS sequence or structural similarity

Genes annotated directly (3):
- atoh1 (atonal bHLH transcription factor 1): involved in, IBA
- atoh7 (atonal bHLH transcription factor 7): involved in, IBA
- id2 (inhibitor of DNA binding 2): acts upstream of, ISS

Further genes annotated to more specific terms (9):
- ventx2.2 (VENT homeobox 2, gene 2)
- tbr1 (T-box, brain 1)
- mnx1 (motor neuron and pancreas homeobox 1)
- isl2 (ISL LIM homeobox 2)
- isl1 (ISL LIM homeobox 1)
- LOC100486032 (motor neuron and pancreas homeobox protein 1-like)
- crx (cone-rod homeobox)
- lmo4 (LIM domain only 4, gene 1)
- ventx2 (VENT homeobox 2 gene 1)
